# G1 to G0 transition

Organism: Danio rerio
Source: Gene Ontology annotations
Aspect: biological process
Evidence codes: IBA biological aspect of ancestor

A cell cycle arrest process that results in arrest during G1 phase, whereupon the cell enters a specialized resting state known as G0 or quiescence.

Genes annotated directly (2):
- ecrg4a (ECRG4 augurin precursor a): involved in, IBA
- ecrg4b (ECRG4 augurin precursor b): involved in, IBA

Identifier: GO:0070314
Synonyms: establishment of cell quiescence; G1/G0 transition
Parent terms: is a cell cycle process
